microRNA set: mir-2114
Species: Homo sapiens
Database: miEAA, miRBase Family precursor

microRNAs (1):
- hsa-mir-2114
